Organism: Schizosaccharomyces pombe
Source: Gene Ontology annotations
Aspect: biological process
Evidence codes: IC inferred by curator; IMP mutant phenotype; NAS non-traceable author statement

Genes annotated directly (7):
- apc14 (anaphase-promoting complex subunit Apc14): involved in, IC PMID:12477395
- apc5 (anaphase-promoting complex platform subcomplex scaffold TPR subunit Apc5): involved in, IC PMID:12477395
- cut1 (separase): involved in, IMP PMID:8065367; NAS PMID:8978688
- cut2 (securin cut2): involved in, NAS PMID:8978688
- cut20 (anaphase-promoting complex platform subcomplex scaffold WD repeat subunit Apc4/Cut20): involved in, IMP PMID:10526233
- cut4 (anaphase-promoting complex platform subcomplex scaffold subunit Apc1): involved in, IC
- nuc2 (anaphase-promoting complex TPR lobe subcomplex subunit Apc3): involved in, IC

Complexes and other annotated entities (1):
- Separin-securin complex: involved in, NAS PMID:8978688

GO term: mitotic sister chromatid separation
The process in which sister chromatids are physically detached from each other during mitosis.
Identifier: GO:0051306
Synonyms: mitotic sister chromatid resolution; sister chromatid separation during mitosis
Parent terms: is a chromosome separation; is a mitotic cell cycle process; part of mitotic sister chromatid segregation
